chloride:proton antiporter activity
Xenopus tropicalis, Gene Ontology annotations

Enables the transfer of a solute or solutes from one side of a membrane to the other according to the reaction: chloride(out) + proton(in) = chloride(in) + proton(out).

Identifier: GO:0062158
Parent terms: is a solute:inorganic anion antiporter activity; is a proton transmembrane transporter activity; is a chloride transmembrane transporter activity
Aspect: molecular function
Evidence codes: IBA biological aspect of ancestor; IEA electronic annotation

Genes annotated directly (2):
- clcn3 (chloride channel, voltage-sensitive 3): enables, IEA
- clcn7 (chloride channel, voltage-sensitive 7): enables, IEA; IBA
